vacuole organization (GO:0007033)
Danio rerio, FishEnrichr library GO Biological Process 2018

Set type: genes annotated to a Gene Ontology biological process

Genes (9):
- atp6v0ca (ATPase H+ transporting V0 subunit ca)
- atp6v1e1b (ATPase H+ transporting V1 subunit E1b)
- atp6v1f (ATPase H+ transporting V1 subunit F)
- cav1 (caveolin 1)
- cln3 (CLN3 lysosomal/endosomal transmembrane protein, battenin)
- krit1 (KRIT1 ankyrin repeat containing)
- rab32a (RAB32a, member RAS oncogene family)
- vps11 (VPS11 core subunit of CORVET and HOPS complexes)
- vps18 (VPS18 core subunit of CORVET and HOPS complexes)
